microRNA set: positive regulation of voltage-gated potassium channel activity involved in ventricular cardiac muscle cell action potential repolarization (GO:1903762)
Species: Homo sapiens
Database: miEAA, GO Annotations indirect mature

microRNAs (50):
- hsa-miR-1197
- hsa-miR-125b-2-3p
- hsa-miR-138-2-3p
- hsa-miR-181a-2-3p
- hsa-miR-1914-3p
- hsa-miR-28-5p
- hsa-miR-3139
- hsa-miR-3151-3p
- hsa-miR-3160-3p
- hsa-miR-3184-5p
- hsa-miR-3190-5p
- hsa-miR-320a-3p
- hsa-miR-329-3p
- hsa-miR-3613-3p
- hsa-miR-362-3p
- hsa-miR-3622a-3p
- hsa-miR-3622b-3p
- hsa-miR-3675-3p
- hsa-miR-3689d
- hsa-miR-3692-3p
- hsa-miR-3926
- hsa-miR-423-5p
- hsa-miR-4321
- hsa-miR-4436b-5p
- hsa-miR-4457
- hsa-miR-4684-5p
- hsa-miR-4688
- hsa-miR-4710
- hsa-miR-4781-5p
- hsa-miR-513b-5p
- hsa-miR-5194
- hsa-miR-548c-3p
- hsa-miR-5697
- hsa-miR-6509-3p
- hsa-miR-6730-3p
- hsa-miR-6734-5p
- hsa-miR-6738-5p
- hsa-miR-6743-5p
- hsa-miR-6768-5p
- hsa-miR-6771-3p
- hsa-miR-6799-5p
- hsa-miR-6825-5p
- hsa-miR-6851-5p
- hsa-miR-6888-5p
- hsa-miR-708-5p
- hsa-miR-744-5p
- hsa-miR-7854-3p
- hsa-miR-7977
- hsa-miR-8485
- hsa-miR-888-3p
